Organism: Homo sapiens
Source: CellMarker 2.0
Tissue: Gut
Condition: normal

Marker genes (1):
- CD45RO: experiment (PMID 33274676)

Cell type: CD4+ T cell, Gut
Cell Ontology: CL:0000624
Papers: Neonatal gut colonization by Bifidobacterium is associated with higher childhood cytokine responses. Gut microbes 2020 (PMID 33274676)
